Organism: Homo sapiens
Source: Rat Genome Database disease ontology annotations
Evidence codes: IAGP association of genotype and phenotype

Genes annotated directly (1):
- NEK9 (NIMA related kinase 9): IAGP from OMIM; IAGP from ClinVar PMID:16199547; IAGP from ClinVar PMID:25741868

Disease: lethal congenital contracture syndrome 10
A lethal congenital contracture syndrome characterized by fetal akinesia, multiple contractures, shortening of upper and lower limbs, and narrow chest and thorax that has material basis in homozygous mutation in the NEK9 gene on chromosome 14q24.
Identifier: DOID:0061266
Synonyms: LCCS10; NEK9-RELATED LETHAL SKELETAL DYSPLASIA
Parent terms: is a lethal congenital contracture syndrome
